selenocystathionine gamma-lyase activity
Rattus norvegicus, Gene Ontology annotations

Catalysis of the reaction:L-selenocystathionine + H2O = L-selenocysteine + 2-oxobutanoate + NH4+.

Identifier: GO:0098606
Parent terms: is a carbon-sulfur lyase activity
Aspect: molecular function
Evidence codes: IEA electronic annotation; ISO sequence orthology

Genes annotated directly (1):
- Cth (cystathionine gamma-lyase): enables, IEA; ISO
